Organism: Homo sapiens
Source: Comparative Toxicogenomics Database

Marker or mechanism genes (176):
- CTTNBP2: PMID 16214533
- GSTM2: PMID 16214533
- CTSC: PMID 16214533
- PGM1: PMID 16214533
- CPT1B: PMID 16214533
- VEGFA: PMID 11289497, 14503966, 14583313, 15347709, 16214533
- AGT (angiotensinogen): PMID 16775501
- HADHA (hydroxyacyl-CoA dehydrogenase trifunctional multienzyme complex subunit alpha): PMID 16214533
- MRLC2: PMID 16214533
- RT1-N3: PMID 16214533
- P4HB: PMID 16214533
- PDK4: PMID 16214533
- FEZ2: PMID 16214533
- TNNT2: PMID 10789933
- GSTP1: PMID 16214533
- NPTN: PMID 16214533
- BMAL1: PMID 16214533
- NEDD4: PMID 16214533
- GBP2: PMID 16214533
- KITLG: PMID 16214533
- PLA2G2A: PMID 16214533
- IL6: PMID 16286589
- CAMK2D: PMID 16214533
- COX5B: PMID 16214533
- VCAM1 (vascular cell adhesion molecule 1): PMID 16214533
- STAT5A: PMID 15746188
- FGF1 (fibroblast growth factor 1): PMID 16214533
- ICAM1 (intercellular adhesion molecule 1): PMID 16214533
- EPHX2: PMID 29298899
- SOCS3: PMID 16214533
- MEOX2: PMID 16214533
- IL6ST (interleukin 6 cytokine family signal transducer): PMID 16214533
- PRKCE: PMID 16214533
- EIF2A: PMID 19041636
- ZFP36: PMID 16214533
- IGFBP3: PMID 16214533
- DUSP1: PMID 16214533
- PPM1B: PMID 16214533
- SOD2: PMID 16214533
- PPP3R1: PMID 16214533
- SULT1A1: PMID 16214533
- GK: PMID 16214533
- MX1 (MX dynamin like GTPase 1): PMID 16214533
- CALR: PMID 16214533
- HSPA2: PMID 16214533
- DNM1L: PMID 16214533
- NR4A1: PMID 16214533
- PPP2CA: PMID 16214533
- EGR2: PMID 16214533
- IFNGR1 (interferon gamma receptor 1): PMID 16214533
- TXNRD1: PMID 16214533
- NPPA: PMID 1830552
- AREG: PMID 16214533
- RSAD2: PMID 16214533
- PEBP1: PMID 16214533
- PDLIM5: PMID 16214533
- ADM2: PMID 16987513
- ID3: PMID 16214533
- RPL17 (ribosomal protein L17): PMID 16214533
- ALDOA: PMID 16214533
- ATP1A1: PMID 16214533
- TAP1: PMID 16214533
- TUBA1A: PMID 16214533
- JAK2: PMID 15746188, 16214533
- RAB12: PMID 16214533
- CXCL2 (C-X-C motif chemokine ligand 2): PMID 16214533
- AK1: PMID 16214533
- KLF4: PMID 16214533
- ZEB1 (zinc finger E-box binding homeobox 1): PMID 16214533
- IL1A (interleukin 1 alpha): PMID 16214533
- FEV (FEV transcription factor, ETS family member): PMID 16214533
- FABP5: PMID 16214533
- RAB5A: PMID 16214533
- CANX (calnexin): PMID 16214533
- HMGCS2: PMID 16214533
- CCL4: PMID 16214533
- SNAP23: PMID 16214533
- CIRBP: PMID 16214533
- GSTA1: PMID 16214533
- ID1: PMID 16214533
- CRK (CRK proto-oncogene, adaptor protein): PMID 16214533
- CDH2: PMID 16214533
- HK1: PMID 16214533
- DCN: PMID 16214533
- GDF15: PMID 16214533
- PDE4B: PMID 16214533
- RALBP1: PMID 16214533
- CEBPD: PMID 16214533
- NUCLEOLIN: PMID 16214533
- SLC8A1: PMID 16214533
- GNA12 (G protein subunit alpha 12): PMID 16214533
- RGCC: PMID 16214533
- NFKBIA: PMID 16214533
- VEGFB: PMID 11289497
- PDHA1: PMID 16214533
- CD36: PMID 16214533
- EDN1: PMID 10462014, 11707688, 16306806
- TNF: PMID 16214533, 16775501
- TMED2: PMID 16214533
- ADRB1: PMID 9554809
- ELN (elastin): PMID 16214533
- MAP3K8 (mitogen-activated protein kinase kinase kinase 8): PMID 16214533
- GATM: PMID 16214533
- HSPA1A: PMID 16214533
- CTNNB1: PMID 29394407
- CXCL10 (C-X-C motif chemokine ligand 10): PMID 16214533
- IL1B: PMID 16214533
- MAPRE1: PMID 16214533
- ACTB: PMID 16214533
- TMPO: PMID 16214533
- PFKFB3: PMID 16214533
- TFRC: PMID 16214533
- AXIN2: PMID 29394407
- PYGB: PMID 16214533
- GCH1: PMID 16214533
- TLE5: PMID 16214533
- EPHX1: PMID 29298899
- RXRG: PMID 16214533
- H2-T23: PMID 16214533
- ENSA: PMID 16214533
- F3: PMID 16286589
- ACOT2: PMID 16214533
- GCLC: PMID 16214533
- CX3CL1: PMID 16214533
- C1QB (complement C1q B chain): PMID 16214533
- SLC6A6: PMID 16214533
- PSMB5: PMID 16214533
- POMC (proopiomelanocortin): PMID 10908253
- RAB1B: PMID 16214533
- KDR: PMID 16214533
- CCL3: PMID 16214533
- TCF7L2: PMID 29394407
- MAPK14: PMID 16214533
- HMOX1: PMID 16214533
- MSN: PMID 16214533
- CCL2: PMID 16214533
- JUNB: PMID 16214533
- BHLHE40: PMID 16214533
- UQCRFS1: PMID 16214533
- APLP2: PMID 16214533
- GHR: PMID 16214533
- GYG1: PMID 16214533
- TLE4 (TLE family member 4, transcriptional corepressor): PMID 16214533
- CCND1 (cyclin D1): PMID 16214533
- ALDH6A1 (aldehyde dehydrogenase 6 family member A1): PMID 16214533
- PRDX6: PMID 16214533
- TGOLN1: PMID 16214533
- CRP: PMID 11840375
- RYR2: PMID 16214533
- IRF1: PMID 16214533
- GAS5: PMID 16214533
- CES3: PMID 16214533
- CD38: PMID 16214533
- HK2: PMID 16214533
- SELE: PMID 16214533
- EIF2AK3: PMID 19041636
- CLEC10A (C-type lectin domain containing 10A): PMID 16214533
- F2RL1: PMID 16214533
- PPAT: PMID 16214533
- HMGB1: PMID 16214533
- CCND2: PMID 16214533
- PTPRA: PMID 16214533
- SPARC: PMID 16214533
- RAB7A: PMID 16214533
- HSPA9: PMID 16214533
- KCNJ8: PMID 16214533
- DUSP6: PMID 16214533
- RTN1: PMID 16214533
- SELP: PMID 16214533
- DLAT: PMID 16214533
- PFKM (phosphofructokinase, muscle): PMID 16214533
- IGF1: PMID 16214533
- ADRB2: PMID 9554809
- HIVEP2: PMID 16214533
- RHOC: PMID 16214533
- UGCG: PMID 16214533

Therapeutic target genes (6):
- ADIPOQ (adiponectin, C1Q and collagen domain containing): PMID 16155579
- HGF (hepatocyte growth factor): PMID 12447174
- VEGFA (vascular endothelial growth factor A): PMID 11289497, 14503966, 14583313, 15347709, 16214533
- FGF2 (fibroblast growth factor 2): PMID 12173832, 14583313
- RLN3 (relaxin 3): PMID 16112403
- NOS3 (nitric oxide synthase 3): PMID 12354446

Disease: Myocardial Ischemia
Identifier: MESH:D017202
